leak channel activity (GO:0022840)
Caenorhabditis elegans, WormEnrichr library GO Molecular Function AutoRIF

Set type: genes linked to the term through PubMed papers that mention both

Genes (9):
- dop-3 (Dopamine receptor 3)
- grk-2 (G protein-coupled receptor kinase 2)
- nca-2 (Ion transport domain-containing protein)
- nlf-1 (NCA Localization Factor)
- twk-7 (TWiK family of potassium channels protein 7)
- unc-7 (Innexin;Innexin unc-7)
- unc-77 (Sodium leak channel NALCN)
- unc-79 (Uncoordinated protein 79)
- unc-80 (Protein unc-80)
